Organism: Homo sapiens
Source: miEAA, miRTarBase mature

microRNAs (1):
- hsa-miR-335-5p

microRNA set: ZFP41
